Organism: Homo sapiens
Source: Rat Genome Database disease ontology annotations
Evidence codes: IAGP association of genotype and phenotype

Genes annotated directly (1):
- NARS2 (asparaginyl-tRNA synthetase 2, mitochondrial): IAGP from ClinVar; IAGP from OMIM; IAGP from ClinVar PMID:17576681; 3 more

Disease: autosomal recessive nonsyndromic deafness 94
An autosomal recessive nonsyndromic deafness characterized by prelingual profound sensorineural hearing loss that has material basis in homozygous or compound heterozygous mutation in the NARS2 gene on chromosome 11q14.1.
Identifier: DOID:0111641
Synonyms: autosomal recessive deafness 94; DFNB94; HEARING LOSS, AUTOSOMAL RECESSIVE 94
Parent terms: is a autosomal recessive nonsyndromic deafness
